Disease: Noonan syndrome with multiple lentigines
Species: Drosophila melanogaster
Database: Alliance of Genome Resources disease annotations
Description: A RASopathy that is characterized by autosomal dominant inheritance of brown skin spots called lentigines that are similar to freckles, heart defects, widely spaced eyes a sunken chest or protruding chest and short stature.
Identifier: DOID:14291
Synonyms: Capute-Rimoin-Konigsmark-Esterly-Richardson syndrome; Cardiocutaneous syndrome; cardio cutaneous syndrome; cardio-cutaneous syndromes; Cardiomyopathic Lentiginoses; Cardiomyopathic Lentiginosis
Parent terms: is a autosomal dominant disease; is a RASopathy; is a congenital heart disease; is a syndrome; is a pulmonary valve stenosis; is a Lentigo; is a Multiple Abnormalities; is a Craniofacial Abnormalities
Child terms with annotated genes: Noonan syndrome with multiple lentigines 1 (1); Noonan syndrome with multiple lentigines 2 (1); Noonan syndrome with multiple lentigines 3 (1)
Evidence codes: IEA electronic annotation

Associated genes (2):
- csw (corkscrew): implicated via orthology, IEA based on PTPN11 (Hsa), Ptpn11 (Mmu)
- Ras85D (Ras oncogene at 85D): implicated via orthology, IEA based on KRAS (Hsa)

Further genes annotated to more specific terms (1):
Raf
